# emprosthotonos

Organism: Mus musculus
Source: Mouse Genome Informatics, Mammalian Phenotype annotations of single-gene genotypes

a form of tetanic spasm in which the head and feet are drawn forward and the spine arches backward

Genes whose perturbation gives this phenotype (1):
- epf (epileptiform): epf/epf PMID:544688

Identifier: MP:0009354
Parent terms: is a muscle spasm; is a abnormal involuntary movement
